Gene set: TG(18:1(9Z)/18:3(9Z,12Z,15Z)/18:4(6Z,9Z,12Z,15Z))
Species: Homo sapiens
Database: Harmonizome dataset HMDB Metabolites of Enzymes
Link: http://www.hmdb.ca/metabolites/HMDB50175
Set type: metabolite
Association: protein-metabolite associations by manual literature curation
Measurement: association by literature curation

Genes (34):
- APOA1 (apolipoprotein A1)
- APOA4 (apolipoprotein A4)
- APOA5 (apolipoprotein A5)
- APOB (apolipoprotein B)
- APOC3 (apolipoprotein C3)
- APOE (apolipoprotein E)
- CD36 (CD36 molecule (CD36 blood group))
- CEL (carboxyl ester lipase)
- CES1 (carboxylesterase 1)
- CETP (cholesteryl ester transfer protein)
- CPT1A (carnitine palmitoyltransferase 1A)
- CPT1B (carnitine palmitoyltransferase 1B)
- CPT2 (carnitine palmitoyltransferase 2)
- DGAT1 (diacylglycerol O-acyltransferase 1)
- DGAT2 (diacylglycerol O-acyltransferase 2)
- LIPA (lipase A, lysosomal acid type)
- LIPC (lipase C, hepatic type)
- LIPE (lipase E, hormone sensitive type)
- LIPF (lipase F, gastric type)
- LIPG (lipase G, endothelial type)
- LPL (lipoprotein lipase)
- MGLL (monoglyceride lipase)
- MOGAT1 (monoacylglycerol O-acyltransferase 1)
- MOGAT2 (monoacylglycerol O-acyltransferase 2)
- MOGAT3 (monoacylglycerol O-acyltransferase 3)
- MTTP (microsomal triglyceride transfer protein)
- P4HB (prolyl 4-hydroxylase subunit beta)
- PLB1 (phospholipase B1)
- PNLIP (pancreatic lipase)
- PNLIPRP1 (pancreatic lipase related protein 1)
- PNLIPRP2 (pancreatic lipase related protein 2 (gene/pseudogene))
- PNPLA3 (patatin like domain 3, 1-acylglycerol-3-phosphate O-acyltransferase)
- PNPLA4 (patatin like domain 4, phospholipase and triacylglycerol lipase)
- SLC27A1 (solute carrier family 27 member 1)
